GOMF_MECHANOSENSITIVE_MONOATOMIC_CATION_CHANNEL_ACTIVITY
Homo sapiens, MSigDB 2026.2.Hs, GO molecular function

mechanosensitive monoatomic cation channel activity

Exact source: GO:0140135

Members (8):
TMEM150C, KCNK2, KCNK10, KCNK4, TMEM63B, PIEZO2, TRPV4, PIEZO1
